Organism: Drosophila melanogaster
Source: FlyBase phenotype annotations (phenotypic class, or the anatomical structure affected)

Genes whose perturbation gives this phenotype (1):
- SoxN (SoxNeuro): SoxN<U6-35> PMID:12183374; SoxN<GA1192> PMID:12183372

Further genes annotated to more specific terms (17):
mud vnd numb brk N D gsb wg Delta slp1 cas comm hb mid Egfr pros insc

Phenotype: stage 1 neuroblast
The first neuroblast subpopulation delaminating from the ventral neurectoderm towards the end of the second mesodermal cell division, shortly after gastrulation (Hartenstein and Campos-Ortega, 1984). These neuroblasts are generally arranged in two fairly regular longitudinal rows (the medial and lateral longitudinal rows), with a few cells scattered in an intermediate row. Doe (1992) defines the end of S1 as being early embryonic stage 9 following the development of NB3-2.
Identifier: FBbt:00001370
Parent terms: is a neuroblast
Child terms with annotated genes: neuroblast NB1-1 (6); neuroblast NB2-5 (2); neuroblast NB3-5 (3); neuroblast NB5-2 (7); neuroblast NB5-6 (4); neuroblast NB7-1 (6); neuroblast NB7-4 (5); neuroblast MP2 (6); neuroblast NB3-2 (3); neuroblast NB5-3 (4)
